Organism: Caenorhabditis elegans
Source: Alliance of Genome Resources disease annotations
Evidence codes: IEA electronic annotation

Associated genes (1):
- mmab-1 (Corrinoid adenosyltransferase MMAB): implicated via orthology, IEA based on MMAB (Hsa)

Disease: methylmalonic acidemia cblB type
A methylmalonic acidemia characterized by autosomal recessive inheritance, defects in the synthesis of AdoCbl, vitamin B12 therapy responsiveness and that has material basis in homozygous or compound heterozygous mutation in the MMAB gene on chromosome 12q24.
Identifier: DOID:0060743
Synonyms: cblB methylmalonic acidemia; cobalamin B disease; MACB; methylmalonic aciduria cblB type; methylmalonic aciduria, vitamin B12-responsive, due to defect in synthesis of adenosylcobalamin--cbl B; methylmalonic aciduria, vitamin B12-responsive, due to defect in synthesis of adenosylcobalamin, cblB complementation type
Parent terms: is a methylmalonic acidemia
